# PRKAG2-related cardiomyopathy

Organism: Homo sapiens
Source: GenCC gene-disease validity submissions

Genes (1):
- PRKAG2 (protein kinase AMP-activated non-catalytic subunit gamma 2): definitive (autosomal dominant, ClinGen) PMID:11112354 PMID:11371514

Identifier: MONDO:0800484
